liver regeneration
Homo sapiens, miEAA, miRPathDB GO Biological process mature

microRNAs (12):
hsa-miR-1-3p, hsa-miR-133b, hsa-miR-138-5p, hsa-miR-146a-5p, hsa-miR-155-5p, hsa-miR-193a-3p, hsa-miR-200a-3p, hsa-miR-326, hsa-miR-4782-5p, hsa-miR-5706, hsa-miR-574-3p, hsa-miR-6748-3p
